Organism: Xenopus tropicalis
Source: Gene Ontology annotations
Aspect: cellular component
Evidence codes: IBA biological aspect of ancestor; IEA electronic annotation

Genes annotated directly (1):
- sem1 (SEM1 26S proteasome subunit): part of, IEA

Genes annotated directly: part of, IBA (7):
- psmd8 (proteasome 26S subunit, non-ATPase 8)
- psmd7 (proteasome 26S subunit, non-ATPase 7)
- psmd11 (proteasome 26S subunit, non-ATPase 11)
- psmd13 (proteasome 26S subunit, non-ATPase 13)
- psmd3 (proteasome 26S subunit, non-ATPase 3)
- psmd12 (proteasome 26S subunit, non-ATPase 12)
- psmd14 (proteasome 26S subunit, non-ATPase 14)

GO term: proteasome regulatory particle, lid subcomplex
The subcomplex of the proteasome regulatory particle that forms the peripheral lid, which is added on top of the base subcomplex.
Identifier: GO:0008541
Parent terms: is a protein-containing complex; part of proteasome regulatory particle
